Organism: Homo sapiens
Source: Harmonizome dataset DepMap CRISPR Gene Dependency
Set type: cell line
Association: gene-cell line associations by sensitivity of cell line to gene knockdown
Measurement: relative cell proliferation

Genes (462):
NEU4, PRLH, LIMK2, DOK3, SNED1, SLC7A4, PTPN9, MFF, KDF1, ADCYAP1R1, PCDHA11, LMAN2, GYG2, PAK6, MAGEB17, SYT13, TMEM239, CPLX2, SLC52A1, KIAA1191, BGN, ACKR3, SCRIB, ANO7, TSPAN17,
SNORC, DUSP26, FYB2, AARD, TNFRSF4, NTN3, NCR3, MIB2, NUDT3, ZNF623, NOXA1, OR5B12, SMIM24, ACTA1, HORMAD2, RGS14, B3GNT7, OR6C4, CYP46A1, CCDC116, MMP17, SMARCA2, PPOX, MXD3, DPP7,
NFE2, PTGES2, BSDC1, PODXL2, ADARB1, AGMAT, CD5, CATSPERQ, CCDC166, SP6, RSPO1, OTOP2, GFRA3, PDCD1, MAPKBP1, IL21R, CDIP1, C6orf136, FAM110D, CRIP1, TMEM79, SLC25A2, ZNF555, HES6, SPINK7,
UCN2, OSBPL2, LY6K, FAAH, GPR35, ZFP41, EVPL, CIMIP7, GGA3, CLCNKB, ART5, CALN1, FOXD4L5, NFASC, LARP7, PER2, RHBDL2, DFFB, TIGD5, LPAR1, SLC45A4, MROH6, BARHL1, ZNF185, CHRNG,
SEPTIN2, HMX1, ZNF696, VEGFB, PRDX1, REPS2, ARHGAP39, FADS2, GALNT18, UPF3B, CNTNAP1, HPCAL1, SAXO4, FAM53C, PRPH2, KLHL30, NRBP2, EFNB3, ABLIM3, P2RY2, KCNQ3, CEP295NL, GPC1, SCRT1, RFX6,
MYO7A, ESPNL, C1QC, PF4, KL, TSNARE1, EML3, HMBS, LCE3D, CYP4B1, TG, ATP2B3, PRDM11, PCDHA5, ZSCAN1, AGO4, SPRY3, TMEM233, ATG4B, BCKDK, RCVRN, LTK, OR4D1, LBHD1, ARSH,
WFDC8, MPEG1, SRL, SLC26A1, OXT, TMEM132A, SMIM1, LCE3C, G3BP1, PRR7, MEX3B, HDLBP, STX11, DBF4B, PLPP7, PRSS22, PRSS33, IGFL1, STK25, CENPU, TPM2, ANKFN1, OR2S2, RAB18, NAPRT,
DRD4, CIZ1, DGKG, NPM3, GDF1, ADPRS, KCTD19, KRTAP12-2, ATP1B2, ACBD4, DLEU7, OR4D6, KLHL15, MC3R, AHNAK, CADM4, SLC25A37, ACSF2, PRPH, USP35, SP3, ZNF576, ZSCAN10, KPTN, NKX2-5,
TRAPPC6A, CALM2, ZNF850, MYBPH, ACOX3, IGSF21, KAZN, LRRC24, PADI1, AMER2, LZTR1, GIMAP8, SLC38A12, OR2M3, OSBPL3, ASPM, RIC8A, DIP2A, TMIGD2, MEIS3, SLX4, SUSD2, NFKBIL1, SNX30, VAMP8,
MYBL1, FGF21, GALNT6, C1orf116, MYL11, SLC26A6, KANK4, KSR2, OR1K1, GFUS, RAB37, LITAF, ZNF674, HK3, FAM131C, ZNF34, SLC22A13, CCDC51, SEPHS1, MAST2, AGTRAP, NEU2, NUP210L, FGFR1, PLAAT3,
DERL3, CORO7, LRRC30, DPPA2, PPP1CC, ADRA1A, DIXDC1, WBP2, FERD3L, LRRIQ4, CDH15, PCDHA13, COX8C, RNF25, CATSPERD, ZIC3, SLURP1, DSTN, SAMD14, UNC45A, PTPRJ, GML, PLEKHM2, TCEA3, GLYR1,
MASP2, AQP4, EFCAB3, NOD1, AJM1, MGRN1, UQCC5, LDLRAD2, HRH2, ADCY8, KIF22, GPAA1, FLT3LG, EIF4E1B, HOXA1, PLA2G2F, C1orf226, KRT79, MEOX1, KLHL17, HOXC12, HRG, CIPC, ADAM11, MORN1,
TUBB4A, CACNG5, CRB1, ZC3H3, SPMAP1, PNLDC1, DPP9, TRIM69, SRPK3, ICAM2, MYO5C, PLCH1, FOXR2, OR9G4, OR4A5, HK2, PHACTR4, RPUSD3, DNER, NRXN1, SS18L1, FTMT, GPR142, SDSL, ITGAD,
NTMT1, MAP4K2, UBE2L6, SLC6A20, GPR17, GLT6D1, SLC22A11, UBE2B, SLC40A1, H2BW2, SLC35G6, MAS1, LMNA, NPDC1, PBX2, RHPN1, FNDC5, SPHK2, MYL2, KIAA1671, HAO1, CDCA7L, SLC6A8, LDLRAD1, RAPGEF5,
ARHGAP19, MBD6, SPTAN1, CPTP, ABRAXAS2, MTF1, SACK1A, QNG1, SMPD3, SECISBP2, AQP12B, RAMP1, PROP1, ACTRT2, CA9, AIFM3, ACSL6, BHLHA15, OR1M1, TLK1, C1QTNF4, FOXM1, ETV2, COLEC12, CEND1,
ZNF10, TANC1, SACS, MEGF6, PCDHGB1, REG1B, C12orf56, IL27, ANKDD1A, ESCO1, UQCC1, PTH2R, ANKRD9, ARHGEF16, SEC14L6, FAAP20, SRRM4, FKBP8, ABLIM2, ZBTB7A, TRMT11, C1QTNF1, ZBTB48, ATAD3C, IL40,
MRPS17, RTP1, GPR6, SLC36A2, TCEAL5, ELMO2, OLIG3, SPINK13, PCDHAC1, PROB1, CD164L2, LACRT, CWF19L1, RPUSD2, PAPOLA, THBS2, PRB2, PEX11A, SLC25A29, C8orf82, PPP2R2B, CRYBB3, TMEM119, TMSB15A, ANKZF1,
MRGPRE, FRMD1, FSIP1, SLC68A1, NMUR1, PGLYRP4, GFAP, PRSS50, RBPMS2, COL2A1, CIDEC, MT1G, TLE6, GLI4, OR4D9, ISL2, MRPS18C, PTP4A3, CCDC92, TEX101, CDHR2, BFSP2, GOLGA6D, ZNF16, CLBA1,
TSPAN11, CSH2, ARHGEF11, KIF4B, TBC1D20, RRAGD, SLC26A9, GATB, BMP8B, FIS1, ACOXL, MCPH1

Gene list: HCC2935
Link: https://depmap.org/portal/cell_line/ACH-000150
